DisGeNET Gene-Disease Associations
Organism: Homo sapiens
Source: Harmonizome
Gene-disease associations sourced from curated repositories, GWAS catalogues, animal models and the scientific literature

Disorder Of Pericardium: ALK, SMUG1
Atypical Hypotonia Cystinuria Syndrome: CAMKMT, PPM1B, PREPL, SLC3A1
Traumatic Rhabdomyolysis: MB
Cyp2B6 Polymorphism: CYP2B6, FANCC
Inhalational Anthrax: IFNG
Groenouw'S Dystrophies: LOX, SPARC, VSX1
Thyrotropin Deficiency, Isolated: TSHB
Familial Hypoaldosteronism: CYP11B2
Lymphocytic Alveolitis: IL2, IL6
Granulocytopenia Severe: CSF2
Granulomatous Rosacea: NOD2
Pemphigus Neonatorum: EDNRA, EDNRB
Lupus Hepatitis: LGALS3, SH2D1A
Pleomorphic Hyalinizing Angiectatic Tumor: FBXW4, OGA, TGFBR3
Profound Static Encephalopathy: PNPT1, UNC80
Thiopurine S Methyltranferase Deficiency: ABCC4, NUDT15, TPMT
Refractory Ewing Sarcoma: EWSR1
Fragments Of Torsion Dystonia: CACNA1A
Natural Killer Cell Enteropathy: AXL, JAK3
Congenital Osteopetrosis: CLCN7, FERMT3, SRC, TNFSF11
Light Induced Retinopathy: CD14, HCAR2, HMOX1, IL1B, NLRP3
Embolic Stroke Of Undetermined Source: ARSA, CD55, F10, SERPINA5
Refractory Osteosarcoma: ATF4, ATF6, DDIT3, HSPA5
Necrotizing Glomerulonephritis: CFH, IL11, MPO
Granulomatous Prostatitis: AZIN2, GADL1, HLA-DRB1, KLK3
Simple Pneumoconiosis: IL6, TNF
Old Thrombus: CPB2
Intestinal Neuroendocrine Carcinoma: CDX2
Intraurothelial Neoplasia: CD44, KRT5, RB1
Pericardial Effusion, Chronic: CRYGD
